# Tp53bp1 (transformation related protein 53 binding protein 1)

Organism: Mus musculus
Source: TFLink, small- and large-scale evidence

Targets (3):
Atm, Brca1, Chek2
